transcription factor activity, RNA polymerase II core promoter sequence-specific (GO:0000983)
Danio rerio, FishEnrichr library GO Molecular Function 2018

Set type: genes annotated to a Gene Ontology molecular function

Genes (15):
- taf9 (TAF9 RNA polymerase II, TATA box binding protein (TBP)-associated factor)
- LOC100535468 (dr1-associated corepressor)
- dacha (dachshund a)
- tfap2b (transcription factor AP-2 beta)
- dachd (dachshund d)
- taf1 (TAF1 RNA polymerase II, TATA box binding protein (TBP)-associated factor)
- taf4b (TAF4B RNA polymerase II, TATA box binding protein (TBP)-associated factor)
- dachb (dachshund b)
- taf4 (TATA-box binding protein associated factor 4)
- taf2 (TAF2 RNA polymerase II, TATA box binding protein (TBP)-associated factor)
- dachc (dachshund c)
- max (myc associated factor X)
- dr1 (down-regulator of transcription 1)
- si:dkey-219c3
- drap1 (DR1 associated protein 1)
